pyruvate fermentation to ethanol
Nakaseomyces glabratus CBS 138, Gene Ontology annotations

The anaerobic chemical reactions and pathways resulting in the breakdown of pyruvate into ethanol and carbon dioxide (CO2).

Identifier: GO:0019655
Synonyms: ethanol fermentation; glucose fermentation to ethanol
Parent terms: is a ethanol metabolic process; is a pyruvate fermentation
Aspect: biological process
Evidence codes: IEA electronic annotation

Genes annotated directly (1):
- ADH2: acts upstream of or within, IEA
